Gene list: PMC9153011-advancesADV2021005360-suppl1.xlsx-SBDS-FDR 0 05 UP N 334
Species: Homo sapiens
Database: Enrichr library Rummagene signatures
Study: PMC9153011
Set type: gene sets mined from supplementary tables of open-access papers
Resource: https://rummagene.com/

Labelled up (325):
ABCA1, ABHD13, ACHE, ACTR10, ADIPOR1, AHSP, AKR1C1, AKR1C2, AKR1C3, AKR1C4, ALPL, ANXA1, ANXA3, ARG1, ARRDC4, ASGR2, ASNSD1, ASPH, ATP5F1C, ATP5F1E, ATP5F1EP2, ATP5ME, ATP5MG, ATP5MGL, ATP5MJ,
ATP5MK, ATP5PO, ATP6V1G1, B2M, BABAM1, BAG1, BCL2A1, BCL2L1, BIRC2, BLOC1S1, BLVRB, BMX, BNIP3L, BPGM, BSG, C4A, C4B, C4B_2, CA1, CACNA1E, CAPZA1, CAPZA2, CBX3, CCZ1, CCZ1B,
CD177, CD55, CDC34, CEBPZ, CHMP5, CHPT1, CISD2, CLEC4A, CLEC4D, CNEP1R1, CNIH4, COMMD8, COPS2, COX6C, COX7A2, COX7A2P2, COX7C, COXFA4, CPEB4, CRADD, CREG1, CSTA, CTNNAL1, CUTC, CYSTM1,
DACH1, DBI, DCAF12, DCP2, DCUN1D1, DMTN, DNAJA1, DNAJC25, DNAJC25-GNG10, DPM1, DPM2, DPY30, DSC2, ECHDC1, EID1, ELL2, ELOB, ENTPD1, EPB42, EXOC6, FAU, FBXO7, FBXO9, FCGR1A, FCGR1BP,
FECH, FGFR1OP2, FIS1, FKBP5, FUNDC2, FUT7, GALNT14, GCA, GFUS, GLRX, GLRX5, GMPR, GNG10, GPR146, GPR160, GPR27, GRINA, GSKIP, GYG1, H2AJ, HAT1, HBB, HBD, HBQ1, HEBP2,
HEMGN, HIGD1A, HMGB1, HMGB2, HP, HPR, HPSE, HSP90AA1, HSP90AA4P, IFI27, IFI27L1, IFI27L2, IFIT1, IFIT1B, IFNGR1, IFRD1, IL18R1, IPMK, ISCA1, JAK2, KAT2B, KAZN, KEL, KIF5B, KLC3,
KLF1, KLHL2, KRCC1, KREMEN1, LAMTOR3, LAMTOR5, LGALS3, LILRA5, LIN7A, LMNB1, LMOD1, LPAR6, LYSMD3, LYZ, MAP2K6, MAPK14, MBOAT2, MCEMP1, METTL9, MIIP, MKKS, MKRN1, MKRN4P, MMEL1, MOSPD2,
MS4A4A, MS4A4E, MS4A6A, MS4A6E, MTERF1, MTHFS, MXI1, MYL6, NAIP, NAMPT, NDUFB3, NDUFS4, NFIX, NMD3, OAT, OAZ1, OSBP2, OSBPL1A, OSM, OTULINL, PCMT1, PCSK1N, PDCD10, PFKFB3, PHF5A,
PHLDA3, PLAC8, PLEK2, PLSCR1, PNPLA8, PNRC2, PPM1A, PPP1CB, PPP4R2, PRDX2, PRDX6, PROK2, PRUNE2, PSMA4, PSMA6, PSMC6, PTEN, RAB18, RAB3IL1, RAP1B, RAP1BL, RAP1GAP, RBM38, RBX1, RETN,
RGS10, RGS18, RHOT1, RNF10, RNF11, RNF182, RPL11, RPL17, RPL21, RPL23, RPL26, RPL26L1, RPL31, RPL34, RPL36A, RPL39, RPL7, RPL9, RPS15A, RPS17, RPS27, RPS3A, RPS7, RSL24D1, S100A6,
S100A8, S100A9, SAMSN1, SCOC, SEC62, SELENBP1, SELENOK, SERF2, SESN3, SH3PXD2B, SIAH2, SLC22A16, SLC25A24, SLC25A37, SLC25A39, SLC30A1, SLC51A, SLC71A2, SLPI, SNCA, SNX3, SNX4, SRP14, SRP9, ST6GALNAC4,
STMP1, SUB1, SYN2, TAF9, TAX1BP1, TESC, TFDP1, TFDP3, TFEC, TGFA, TIMM8B, TLCD4, TLR5, TMA7, TMA7B, TMCC2, TMEM158, TMEM167A, TMEM86B, TMOD1, TMX1, TNFSF12, TNFSF12-TNFSF13, TNFSF13B, TOMM7,
TPGS2, TPT1, TPT1P8, TSPO, TXN, UBB, UBE2E1, UGCG, UPP1, UQCR11, UQCRB, VAPA, VBP1, VCF1, VNN1, XK, XRCC4, YOD1, ZC3H15, ZCCHC10, ZDHHC17, ZDHHC19, ZDHHC20, ZMAT2, ZNF438
